# ONO-TR-772

Organism: Homo sapiens
Source: Probes & Drugs

Targets (5):
- SCN5A (sodium voltage-gated channel alpha subunit 5): biochemical pActivity 6.19
- KCNH2 (potassium voltage-gated channel subfamily H member 2): biochemical pActivity 7.2
- KCNK2 (potassium two pore domain channel subfamily K member 2): biochemical pActivity 7.17; cellular pActivity 6.58
- ADORA3 (adenosine A3 receptor): biochemical pActivity 6.32
- KCNK10 (potassium two pore domain channel subfamily K member 10): inhibitor; biochemical pActivity 6.77
